REST_HepG2_hg19_4 (part 1 of 3)
Homo sapiens, Harmonizome dataset ENCODE Transcription Factor Binding Site Profiles

Set type: transcription factor binding site profile
Association: gene-transcription factor binding site profile associations by binding of transcription factor near transcription start site of gene in cell line
Measurement: transcription factor DNA-binding by ChIP-seq

Genes (7967):
A2M AAA1 AAAS AACS AADAT AAK1 AAMDC AAMP AAR2 AARS1 AARS2 AASDH AASDHPPT ABCA1 ABCA11P ABCA15P ABCA17P ABCA3 ABCA5 ABCB10 ABCB4 ABCB6 ABCB8 ABCC10 ABCC11
ABCC2 ABCC6 ABCC6P1 ABCC6P2 ABCC8 ABCD1 ABCD3 ABCD4 ABCE1 ABCF2 ABCF3 ABCG5 ABCG8 ABHD10 ABHD12 ABHD13 ABHD14A ABHD14A-ACY1 ABHD14B ABHD17B ABHD18 ABHD2 ABHD3 ABHD5 ABI1
ABI2 ABLIM2 ABRAXAS1 ABT1 ABTB2 ABTB3 ACAA1 ACAA2 ACACA ACAD10 ACAD8 ACAD9 ACADM ACADS ACADSB ACAP2 ACAT1 ACAT2 ACBD3 ACBD5 ACBD6 ACD ACER2 ACIN1 ACLY
ACO1 ACO2 ACOT1 ACOT13 ACOT2 ACOT8 ACOX1 ACOX2 ACOX3 ACP1 ACP2 ACSF3 ACSL3 ACSL4 ACSL5 ACSL6 ACSM2A ACSS2 ACSS3 ACTA1 ACTB ACTG1 ACTL6A ACTL6B ACTMAP
ACTN1 ACTN4 ACTR1A ACTR1B ACTR2 ACTR3 ACTR3C ACTR5 ACTR6 ACTR8 ACTRT3 ACVR1 ACVR1C ACVR2A ACVR2B ACY1 ACYP2 ADAM10 ADAM15 ADAM17 ADAM9 ADAR ADAT1 ADAT2 ADCK1
ADCK5 ADCYAP1 ADD3 ADGRA3 ADGRF3 ADGRG3 ADGRG6 ADGRL2 ADH5 ADHFE1 ADI1 ADIPOR1 ADIPOR2 ADISSP ADM ADO ADPGK ADPRM ADPRS ADRM1 ADSL ADSS2 AEBP2 AEN AFF1
AFF4 AFG1L AFG2A AFG2B AFG3L1P AFG3L2 AFMID AFTPH AGA AGBL2 AGBL3 AGBL5 AGFG1 AGFG2 AGGF1 AGK AGL AGMAT AGO1 AGO3 AGPAT1 AGPAT5 AGPS AGT AGTR1
AGXT AHCTF1 AHCY AHCYL1 AHI1 AHI1-DT AHNAK AHR AHSA2P AHSG AIDA AIFM2 AIG1 AIMP1 AIMP2 AIP AJUBA AK3 AKAIN1 AKAP1 AKAP10 AKAP11 AKAP7 AKAP8L AKAP9
AKIRIN1 AKIRIN2 AKR1A1 AKR1C1 AKR7A2 AKTIP ALAD ALAS1 ALB ALCAM ALDH16A1 ALDH2 ALDH3A2 ALDH4A1 ALDH5A1 ALDH7A1 ALDOA ALG1 ALG10 ALG10B ALG11 ALG14 ALG2 ALG3 ALG5
ALG6 ALG8 ALG9 ALK ALKBH1 ALKBH2 ALKBH3 ALKBH4 ALKBH5 ALKBH6 ALMS1 ALS2 ALYREF AMACR AMBP AMD1 AMDHD1 AMDHD2 AMER3 AMMECR1L AMN AMN1 AMOTL2 AMPD2 AMT
AMZ2 AMZ2P1 ANAPC1 ANAPC10 ANAPC11 ANAPC13 ANAPC15 ANAPC16 ANAPC2 ANAPC4 ANAPC5 ANAPC7 ANG ANGEL1 ANGEL2 ANGPTL8 ANK1 ANKAR ANKEF1 ANKFY1 ANKHD1 ANKHD1-EIF4EBP3 ANKIB1 ANKLE2 ANKMY2
ANKRA2 ANKRD10 ANKRD11 ANKRD12 ANKRD13A ANKRD13B ANKRD13C ANKRD13C-DT ANKRD13D ANKRD17 ANKRD20A2P ANKRD20A3P ANKRD24 ANKRD26 ANKRD27 ANKRD28 ANKRD29 ANKRD30BL ANKRD31 ANKRD34C ANKRD36 ANKRD36B ANKRD37 ANKRD39 ANKRD40
ANKRD42 ANKRD46 ANKRD49 ANKRD50 ANKS1A ANKS3 ANKS4B ANKZF1 ANO6 ANP32B ANP32E ANTKMT ANXA11 ANXA4 ANXA5 AOPEP AOX1 AP1AR AP1G1 AP1G2 AP1M1 AP1S1 AP3B1 AP3B2 AP3S1
AP3S2 AP4B1 AP4E1 AP4M1 AP4S1 AP5M1 AP5S1 AP5Z1 APBB2 APC APEX1 APH1A API5 APIP APLF APLP2 APMAP APOA1 APOA2 APOA5 APOB APOC1 APOC1P1 APOC2 APOC3
APOE APOH APOL1 APOLD1 APOM APOOL APP APPBP2 APPL1 APPL2 APRT AQP11 AQR ARB2A ARF1 ARF4 ARF6 ARFGAP1 ARFGAP2 ARFGEF1 ARFGEF2 ARFIP2 ARFRP1 ARG1 ARGLU1
ARHGAP1 ARHGAP11A ARHGAP11B ARHGAP12 ARHGAP18 ARHGAP19 ARHGAP19-SLIT1 ARHGAP21 ARHGAP24 ARHGAP26 ARHGAP27 ARHGAP29 ARHGAP4 ARHGAP5 ARHGAP5-AS1 ARHGDIA ARHGEF1 ARHGEF12 ARHGEF16 ARHGEF17 ARHGEF40 ARID1A ARID1B ARID2 ARID3A
ARID4A ARID4B ARID5A ARIH1 ARIH2 ARIH2OS ARK2N ARL1 ARL14EP ARL15 ARL16 ARL17A ARL2 ARL2-SNX15 ARL2BP ARL4A ARL4C ARL4D ARL5A ARL5B ARL6 ARL6IP1 ARL6IP4 ARL6IP6 ARL8B
ARMC1 ARMC5 ARMC6 ARMC7 ARMC8 ARMC9 ARMH3 ARNT ARPC1A ARPC2 ARPC3 ARPC4 ARPC4-TTLL3 ARPC5L ARPP19 ARR3 ARRB1 ARRDC3 ARSB ARSK ART4 ASAH1 ASAH2B ASB1 ASB16-AS1
ASB3 ASB6 ASB9 ASCC1 ASCC3 ASF1A ASGR1 ASGR2 ASH1L ASH2L ASL ASNS ASNSD1 ASPH ASPHD1 ASPSCR1 ASTE1 ASXL1 ASXL2 ATAD1 ATAD2 ATAD2B ATAD3A ATAD3B ATAD5
ATE1 ATF1 ATF2 ATF4 ATF5 ATF6 ATF6B ATF7IP2 ATG12 ATG13 ATG14 ATG16L1 ATG16L2 ATG3 ATG4B ATG4D ATG5 ATG9A ATIC ATL2 ATM ATOX1 ATP11A ATP13A1 ATP1A1
ATP1A1-AS1 ATP1B1 ATP1B3 ATP23 ATP2A2 ATP5F1B ATP5F1C ATP5F1E ATP5IF1 ATP5MC1 ATP5MC2 ATP5MC3 ATP5ME ATP5MF ATP5MF-PTCD1 ATP5MJ ATP5MK ATP5PD ATP5PF ATP6V0A1 ATP6V0A2 ATP6V0C ATP6V0D1 ATP6V1A ATP6V1B2
ATP6V1C1 ATP6V1D ATP6V1G1 ATP6V1G2 ATP6V1H ATP7B ATP8A1 ATP9A ATP9B ATPSCKMT ATR ATRAID ATRIP ATRN ATRX ATXN1 ATXN1L ATXN2 ATXN2L ATXN7L2 ATXN7L3 ATXN7L3B AUNIP AUP1 AURKA
AURKAIP1 AVL9 AVPI1 AXIN2 AZI2 AZIN1 B2M B3GALNT2 B3GALT6 B3GAT3 B3GNT2 B4GALNT4 B4GALT1 B4GALT3 B4GALT4 B4GALT7 B9D1 BABAM1 BABAM2 BACC1 BAG1 BAG2 BAG3 BAG4 BAG5
BAIAP2 BAMBI BANF1 BAP1 BARD1 BARHL1 BATF2 BAZ1A BAZ1B BAZ2A BAZ2B BBC3 BBIP1 BBOF1 BBS1 BBS10 BBS2 BBS5 BBS7 BCAM BCAP29 BCAP31 BCAR1 BCAR3 BCAS3
BCAT1 BCCIP BCDIN3D BCKDHB BCL10 BCL2L1 BCL2L11 BCL2L12 BCL2L13 BCL2L2 BCL2L2-PABPN1 BCL3 BCL6 BCL7B BCL7C BCLAF1 BCS1L BDH1 BDNF BDNF-AS BDP1 BECN1 BEND3 BET1 BET1L
BEX1 BEX2 BFAR BHLHA15 BHLHE40 BHMT2 BICDL1 BICRA BIRC2 BIRC6 BIVM BKGD BLCAP BLOC1S2 BLOC1S4 BLOC1S5 BLOC1S5-TXNDC5 BLOC1S6 BLTP2 BLTP3A BLTP3B BMF BMI1 BMP2K BMP4
BMPR2 BMS1 BMS1P4 BNIP1 BNIP2 BNIP3 BOD1L1 BOLA2 BOLA2B BOLA3 BOLA3-DT BOP1 BORA BORCS5 BORCS7 BORCS7-ASMT BORCS8 BORCS8-MEF2B BPGM BPHL BPIFA4P BPIFB2 BPNT1 BPNT2 BPTF
BRAP BRCA1 BRCC3 BRD10 BRD8 BRF2 BRI3 BRINP1 BRIP1 BRIX1 BRK1 BRMS1 BRMS1L BROX BRPF1 BRPF3 BRSK2 BRWD1 BRWD1-AS1 BRWD3 BSDC1 BSG BSN BSN-DT BSX
BTAF1 BTBD10 BTBD19 BTBD9 BTD BTF3 BTF3L4 BTG1 BTG2 BTG3 BUB3 BUD13 BUD23 BUD31 BYSL BZW1 BZW2 C10orf88 C11orf24 C11ORF48 C11orf58 C11orf65 C11orf71 C11orf91 C12orf57
C12orf60 C14orf119 C14orf93 C15orf40 C16orf46 C16orf86 C16orf95 C17orf100 C17orf58 C18ORF21 C18orf32 C19orf25 C19orf48P C19orf73 C1D C1GALT1 C1orf220 C1orf35 C1orf50 C1orf52 C1orf53 C1orf56 C1QBP C1RL C1RL-AS1
C20orf144 C20orf204 C21orf91 C22orf39 C2CD3 C2CD4A C2CD5 C2orf15 C2orf42 C2orf68 C2orf69 C2orf72 C2orf76 C3 C3orf38 C3orf80 C4BPB C4orf33 C4orf46 C5orf15 C5orf22 C5orf24 C5orf34 C5orf63 C6orf120
C6orf52 C6orf62 C6orf89 C8orf33 C8orf44 C8orf44-SGK3 C8orf82 C9orf163 C9orf40 C9orf43 C9orf72 C9orf78 C9orf85 CA10 CA13 CA5A CA5BP1 CAAP1 CAB39 CAB39L CABIN1 CABP1 CACFD1 CACNA1B CACNG2
CACNG3 CACTIN CACUL1 CACYBP CADM1 CADPS CADPS2 CAGE1 CAHM CALB1 CALCOCO2 CALM1 CALM2 CALM3 CALR CALU CAMK2D CAMK2N2 CAMKMT CAMKV CAND1 CANT1 CANX CAPN10 CAPN15
CAPN7 CAPRIN1 CAPRIN2 CAPS2 CAPZA1 CAPZA2 CARD10 CARD19 CARD8 CARD8-AS1 CARF CARHSP1 CARMIL2 CARMIL3 CARNMT1 CARS1 CARTPT CASC2 CASC3 CASD1 CASKIN2 CASP2 CASP3 CASP8 CASP8AP2
CASP9 CASTOR2 CATIP CATSPER2P1 CATSPERD CATSPERZ CAVIN1 CBFA2T2 CBFB CBLB CBLL1 CBLN1 CBLN3 CBLN4 CBR4 CBX1 CBX2 CBX3 CBX3P2 CBX4 CBX5 CBX8 CBY3 CCAR2 CCDC102B
CCDC107 CCDC12 CCDC121 CCDC134 CCDC137 CCDC138 CCDC14 CCDC142 CCDC148 CCDC15 CCDC150 CCDC159 CCDC170 CCDC171 CCDC174 CCDC25 CCDC28A CCDC34 CCDC38 CCDC40 CCDC43 CCDC47 CCDC50 CCDC57 CCDC59
CCDC6 CCDC66 CCDC69 CCDC7 CCDC71 CCDC77 CCDC82 CCDC83 CCDC85B CCDC86 CCDC87 CCDC88A CCDC9 CCDC90B CCDC92 CCDC93 CCDC97 CCL15 CCL16 CCL20 CCM2 CCN1 CCN2 CCNA2 CCNC
CCND1 CCND3 CCNDBP1 CCNG1 CCNG2 CCNH CCNI CCNJ CCNK CCNL1 CCNL2 CCNT1 CCNT2 CCNYL1 CCPG1 CCS CCT2 CCT3 CCT4 CCT5 CCT6A CCT6A3P CCT6B CCT7 CCT8
CCZ1 CCZ1B CD164 CD2AP CD2BP2 CD302 CD320 CD46 CD59 CD68 CD74 CD99P1 CDC123 CDC16 CDC23 CDC25C CDC26 CDC27 CDC34 CDC37L1 CDC40 CDC42 CDC42BPA CDC42EP1 CDC42EP2
CDC42EP4 CDC42SE2 CDC50A CDC5L CDC6 CDC73 CDCA4 CDCA5 CDH22 CDH24 CDIP1 CDIPT CDK10 CDK11A CDK11B CDK12 CDK13 CDK17 CDK19 CDK4 CDK5 CDK5R1 CDK5R2 CDK5RAP1 CDK5RAP3
CDK6 CDK7 CDK8 CDKAL1 CDKN1B CDKN2AIP CDKN2B CDNF CDPF1 CDS2 CEACAM18 CEBPA CEBPB CEBPZ CELF3 CELF4 CELF6 CELSR3 CEMIP CEMIP2 CENATAC CENPB CENPBD1P CENPC CENPF
CENPK CENPN CENPO CENPQ CENPS CENPS-CORT CENPT CENPU CENPW CEP120 CEP135 CEP15 CEP170 CEP19 CEP192 CEP20 CEP250 CEP290 CEP295 CEP350 CEP43 CEP44 CEP57 CEP57L1 CEP63
CEP68 CEP76 CEP78 CEP95 CEP97 CEPT1 CERS5 CERS6 CERT1 CES1 CES2 CETN2 CETN3 CFAP119 CFAP20 CFAP210 CFAP263 CFAP299 CFAP410 CFAP418 CFAP52 CFAP61 CFAP65 CFAP68 CFAP69
CFAP97 CFDP1 CFL1 CFL1P1 CFL2 CFLAR CGGBP1 CGRRF1 CHAF1A CHAMP1 CHAT CHCHD1 CHCHD2 CHCHD3 CHCHD4 CHCHD5 CHCHD7 CHD1L CHD2 CHD6 CHD8 CHD9 CHDH CHEK1 CHGA
CHGB CHI3L2 CHIC2 CHKA CHKB CHKB-CPT1B CHMP1A CHMP1B CHMP2B CHMP3 CHMP4A CHMP4C CHMP5 CHMP6 CHN1 CHORDC1 CHP1 CHPF CHPT1 CHRAC1 CHRD CHRNA2 CHRNB2 CHST13 CHST15
CHSY1 CHTF8 CHTOP CHUK CHURC1 CHURC1-FNTB CIAO1 CIAO2B CIAO3 CIAPIN1 CIDEC CIDECP1 CILK1 CIMIP5 CIMIP6 CINP CIP2A CIPC CIRBP CIRBP-AS1 CIRSR CISD1 CISD2 CISH CITED2
CITED4 CKAP5 CKLF CKLF-CMTM1 CKMT1A CKMT1B CKS1B CKS2 CLASP1 CLASRP CLCC1 CLCN2 CLCN3 CLCN6 CLCN7 CLDN1 CLDN12 CLDN4 CLDND1 CLDND2 CLEC10A CLEC16A CLGN CLHC1 CLIC4
CLK1 CLK2 CLK4 CLN5 CLN8 CLNS1A CLOCK CLP1 CLPP CLPTM1 CLPX CLRN1 CLRN1-AS1 CLTA CLTC CLU CLUH CLUHP3 CLVS1 CLYBL CMAS CMC1 CMC2 CMC4 CMPK1
CMTM7 CMTM8 CMTR1 CMTR2 CNBP CNEP1R1 CNGA3 CNKSR3 CNN3 CNNM2 CNNM3 CNOT1 CNOT10 CNOT11 CNOT2 CNOT3 CNOT4 CNOT6 CNOT6L CNOT7 CNOT8 CNOT9 CNP CNPPD1 CNPY2
CNPY3 CNPY4 CNRIP1 CNST CNTD1 CNTN2 CNTNAP2 CNTNAP5 COA1 COA3 COA4 COA5 COA6 COA7 COA8 COASY COBL COBLL1 COCH COG1 COG2 COG3 COG4 COG5 COG6
COG7 COG8 COIL COL1A2 COL27A1 COL5A3 COL6A4P1 COLCA1 COMMD1 COMMD10 COMMD2 COMMD3 COMMD3-BMI1 COMMD4 COMMD5 COMMD6 COMMD7 COMMD8 COMMD9 COMT COP1 COPA COPB1 COPB2 COPE
COPG1 COPS2 COPS4 COPS5 COPS6 COPS7A COPS7B COPS8 COPS9 COPZ1 COQ10A COQ10B COQ2 COQ3 COQ4 COQ5 COQ6 COQ7 COQ8A COQ9 CORIN CORO1B CORO1C COX10 COX11
COX14 COX15 COX16 COX18 COX19 COX20 COX4I1 COX5A COX5B COX6B1 COX7A2 COX7A2L COX7B COX7C COX8A COXFA4 CP CPAP CPD CPE CPEB2 CPEB3 CPEB4 CPLX1 CPLX2
CPLX3 CPNE1 CPNE3 CPNE4 CPNE9 CPOX CPPED1 CPQ CPS1 CPSF1 CPSF2 CPSF3 CPSF4 CPSF4L CPSF6 CPSF7 CPT2 CPTP CRADD CRAT CRB2 CRBN CRCP CREB1 CREB3L2
CREB3L4 CREBL2 CREBZF CREG1 CREG2 CRELD1 CREM CRH CRIM1 CRIP2 CRIPT CRK CRKL CRLF3 CRLS1 CRMP1 CROT CRPPA CRTAP CRTC1 CRY1 CRY2 CRYBA2 CRYBB2P1 CRYGC
CRYM CRYZ CS CSAD CSDE1 CSE1L CSKMT CSNK1A1 CSNK1D CSNK1G3 CSNK2A1 CSPP1 CSRNP1 CSRNP2 CST3 CST6 CSTF1 CSTPP1 CTBS CTC1 CTCF CTDNEP1 CTDP1 CTDSP1 CTDSP2
CTDSPL CTDSPL2 CTH CTIF CTNNA1 CTNNA2 CTNNB1 CTNNBIP1 CTNNBL1 CTNND1 CTNS CTPS2 CTR9 CTSA CTSB CTSO CTTN CTU2 CTXN2 CUEDC2 CUL1 CUL2 CUL3 CUL4A CUL5
CUL7 CUL9 CUTA CUTC CWC15 CWC22 CWC25 CWC27 CWF19L1 CWF19L2 CX3CL1 CXADR CXCL2 CXXC1 CYB561A3 CYB561D1 CYB561D2 CYB5A CYB5B CYB5D2 CYB5R3 CYB5R4 CYB5R5 CYBA CYBC1
CYCS CYP20A1 CYP26A1 CYP27A1 CYP27C1 CYP2W1 CYP3A43 CYP4F12 CYP4F29P CYP4F3 CYP4F35P CYP4V2 CYP51A1 CYP8B1 CYREN CYRIB CYSTM1 CYTH1 CYTH2 CYTOR CZIB D2HGDH DAAM1 DAD1 DAGLA
DAGLB DALRD3 DANCR DAP3 DAPK1 DAPK3 DARS1 DAZAP2 DBF4 DBF4B DBI DBNDD2 DBNL DBP DBR1 DBT DBX1 DCAF10 DCAF11 DCAF12 DCAF13 DCAF15 DCAF16 DCAF17 DCAF6
DCAF7 DCAF8 DCAKD DCBLD1 DCBLD2 DCDC1 DCK DCLRE1A DCLRE1B DCLRE1C DCP1A DCP1B DCP2 DCPH1 DCPS DCTN1 DCTN4 DCTN5 DCTN6 DCTPP1 DCUN1D3 DCUN1D4 DCUN1D5 DCXR DDAH2
DDB1 DDB2 DDHD2 DDI2 DDIAS DDIT3 DDIT4 DDOST DDRGK1 DDX1 DDX11 DDX11L10 DDX11L2 DDX12P DDX17 DDX18 DDX19A DDX19B DDX21 DDX25 DDX27 DDX28 DDX39B DDX3X DDX41
DDX42 DDX46 DDX47 DDX49 DDX5 DDX50 DDX51 DDX54 DDX55 DDX56 DDX59 DDX6 DECR1 DEGS1 DEK DELE1 DEMA1 DENND10 DENND10P1 DENND1A DENND1B DENND4A DENND4B DENND5A DENND5B
DENND6A DENND6B DENR DEPDC1B DEPDC5 DEPDC7 DEPP1 DERA DERL2 DESI1 DESI2 DGAT1 DGCR6L DGCR8 DGUOK DHCR24 DHCR7 DHDDS DHFR2 DHODH DHPS DHRS1 DHRS12 DHRS13 DHRS2
DHRS3 DHRS4 DHRS4-AS1 DHRS4L1 DHRS4L2 DHRS7 DHTKD1 DHX15 DHX29 DHX33 DHX35 DHX36 DHX38 DHX57 DHX8 DHX9 DIABLO DIAPH1 DIAPH3 DICER1 DICER1-AS1 DIDO1 DIMT1 DIP2A DIPK2A
DIRAS1 DIS3 DIS3L2 DISC1 DISP1 DISP2 DISP3 DIXDC1 DKC1 DKK1 DLAT DLD DLEU1 DLEU2 DLG1 DLG2 DLST DLX6 DMAC1 DMAC2 DMAC2L DMAP1 DMGDH DMTF1 DMXL1
DNAAF10 DNAAF11 DNAAF19 DNAAF2 DNAAF5 DNAAF8 DNAH14 DNAH7 DNAI1 DNAI4 DNAI7 DNAJA1 DNAJA2 DNAJA3 DNAJB1 DNAJB11 DNAJB12 DNAJB14 DNAJB2 DNAJB3P DNAJB4 DNAJB9 DNAJC1 DNAJC10 DNAJC11
DNAJC13 DNAJC14 DNAJC15 DNAJC18 DNAJC19 DNAJC2 DNAJC21 DNAJC22 DNAJC24 DNAJC25 DNAJC25-GNG10 DNAJC27 DNAJC27-AS1 DNAJC3 DNAJC30 DNAJC5 DNAJC7 DNAJC8 DNAJC9 DNAJC9-AS1 DNER DNLZ DNM1L DNM1P46 DNMT3A
DNPEP DNPH1 DNTTIP2 DOCK4 DOCK7 DOHH DOLK DONSON DOP1A DORIP1 DOT1L DPCD DPH1 DPH2 DPH3 DPH5 DPH6 DPH7 DPM1 DPP10 DPP3 DPP4 DPP8 DPP9 DPY19L2P3
DPY19L3 DPY19L4 DPY30 DPYD DPYSL2 DPYSL4 DR1 DRAM1 DRAM2 DRC10 DRC4 DRC7 DRC8 DRD2 DRD3 DRG1 DRG2 DRICH1 DROSHA DSC2 DSCC1 DSE DSN1 DSP DSTN
DSTYK DTD1 DTD2 DTL DTWD1 DTWD2 DTX2 DTX3L DTYMK DUS1L DUS2 DUS4L DUSP1 DUSP10 DUSP11 DUSP16 DUSP19 DUSP22 DUSP28 DUSP5P1 DUSP6 DUT DVL2 DVL3 DYM
DYNC1H1 DYNC1I2 DYNC1LI1 DYNC1LI2 DYNC2H1 DYNC2I1 DYNC2I2 DYNLL1 DYNLL2 DYNLRB1 DYNLRB2 DYNLT1 DYNLT2 DYNLT2B DYNLT4 DYRK1A DYRK2 DZANK1 DZIP3 E2F3 E2F4 E2F5 E2F6 E4F1 EAF1
EAF2 EAPP EARS2 EBAG9 EBPL ECD ECE2 ECH1 ECHDC1 ECHDC2 ECI1 ECI2 ECPAS ECSIT EDC4 EDEM1 EDEM2 EDEM3 EEA1 EED EEF1A1 EEF1AKMT2 EEF1AKMT3 EEF1B2 EEF1D
EEF1E1 EEF1E1-BLOC1S5 EEF1G EEF2 EEF2K EEF2KMT EEFSEC EEPD1 EFCAB11 EFCAB13 EFCAB7 EFEMP2 EFHC1 EFNA1 EFNB1 EFR3A EFTUD2 EGLN1 EGLN2 EGLN3 EGR1 EGR4 EHD1 EHD4 EHHADH
EI24 EIF1 EIF1AD EIF1AX EIF1B EIF2A EIF2AK1 EIF2AK3 EIF2B1 EIF2B3 EIF2B4 EIF2B5 EIF2D EIF2S1 EIF2S2 EIF3A EIF3B EIF3CL EIF3D EIF3E EIF3G EIF3H EIF3J EIF3K EIF3L
EIF3M EIF4A1 EIF4A2 EIF4A3 EIF4B EIF4E EIF4E2 EIF4EBP1 EIF4EBP2 EIF4EBP3 EIF4ENIF1 EIF4G1 EIF4G2 EIF4G3 EIF4H EIF5 EIF5A EIF5B EIF6 EIPR1 ELAC1 ELAC2 ELAVL2 ELAVL3 ELF3
ELK4 ELL ELL2 ELMOD2 ELMOD3 ELOA ELOB ELOC ELOVL2 ELOVL5 ELOVL6 ELP2 ELP3 ELP4 ELP5 ELP6 EMBP1 EMC1 EMC2 EMC3 EMC4 EMC6 EMC7 EMC8 EMC9
EME1 EME2 EMG1 EML2 EML4 EML6 EMSY ENC1 ENDOG ENDOV ENGASE ENKD1 ENKUR ENO1 ENO1-AS1 ENO3 ENOPH1 ENOSF1 ENOX1 ENPP1 ENPP3 ENSA ENTPD2 ENTPD3-AS1 ENTPD5
ENTPD6 ENTPD8 ENTR1 ENY2 EOGT EP300 EP400 EPAS1 EPB41L2 EPB41L4A-AS1 EPB41L4B EPB41L5 EPC1 EPC2 EPCAM EPCIP-AS1 EPDR1 EPG5 EPHA10 EPHA2 EPHB4 EPHX2 EPM2A EPM2AIP1 EPN1
EPOP EPRS1 EPS8 EPS8L2 EPS8L3 ERAP1 ERBB2 ERBB3 ERBIN ERC1 ERCC1 ERCC3 ERCC4 ERCC5 ERCC6L2 ERCC6L2-AS1 ERCC8 ERG28 ERGIC3 ERH ERI1 ERI2 ERLEC1 ERLIN1 ERLIN2
ERMARD ERMP1 ERN1 ERO1B ERP29 ERP44 ERRFI1 ERV3-1 ERVK13-1 ESCO1 ESCO2 ESD ESF1 ESRP2 ESYT1 ESYT2 ETAA1 ETF1 ETFA ETFB ETFDH ETFRF1 ETHE1 ETNK1 ETS2
ETV2 ETV3 ETV4 ETV5 ETV6 EVA1A EVA1B EWSR1 EXD1 EXD2 EXD3 EXO5 EXOC1 EXOC2 EXOC3 EXOC3-AS1 EXOC3L4 EXOC5 EXOC6B EXOC7 EXOC8 EXOSC1 EXOSC10 EXOSC2 EXOSC3
EXOSC4 EXOSC6 EXOSC7 EXOSC8 EXOSC9 EXT1 EXTL2 EZH1 EZR F10 F11 F2 F5 F7 FA2H FAABTP FAAP100 FABP1 FABP5 FABP5P3 FADD FADS1 FAF1 FAF2 FAHD1
FAHD2A FAM111A FAM114A2 FAM117A FAM117B FAM120A FAM120B FAM133B FAM135A FAM149B1 FAM151B FAM161A FAM161B FAM162A FAM168B FAM169A FAM174A FAM174C FAM177A1 FAM204A FAM20A FAM20B FAM216A FAM219A FAM219B
FAM220A FAM222A FAM226A FAM226B FAM227B FAM234B FAM24A FAM27B FAM27C FAM32A FAM3C FAM43A FAM43B FAM47E FAM47E-STBD1 FAM53C FAM76B FAM78B FAM86B1 FAM86DP FAM89B FAM8A1 FAM91A1 FAN1 FANCA
FANCC FANCD2 FANCE FANCF FANCL FANCM FARP1 FARP2 FARS2 FARSA FARSB FASN FASTK FASTKD1 FASTKD2 FASTKD3 FASTKD4 FASTKD5 FAT1 FAT4 FAU FBF1 FBL FBLL1 FBXL12
FBXL15 FBXL16 FBXL17 FBXL19 FBXL19-AS1 FBXL20 FBXL21P FBXL4 FBXL6 FBXL8 FBXL9P FBXO11 FBXO15 FBXO17 FBXO21 FBXO22 FBXO24 FBXO25 FBXO28 FBXO30 FBXO31 FBXO33 FBXO34 FBXO36 FBXO38
FBXO4 FBXO42 FBXO45 FBXO48 FBXO5 FBXO8 FBXO9 FBXW11 FBXW2 FBXW4 FBXW7 FBXW8 FBXW9 FCGRT FCHO2 FCHSD2 FCSK FDFT1 FDPS FDX1 FDXACB1 FDXR FEM1A FEM1B FEM1C
FER FERD3L FERMT1 FERMT2 FGA FGD2 FGD6 FGF12 FGF18 FGF7P3 FGFBP3 FGFR1 FGFR1OP2 FGFR3 FGFR4 FGG FGGY FH FHIP1A FHOD1 FIGN FIP1L1 FIRRM FIS1 FITM2
FIZ1 FKBP10 FKBP14 FKBP15 FKBP1A FKBP1A-SDCBP2 FKBP1B FKBP2 FKBP3 FKBP7 FKBP9 FKBPL FKTN FLCN FLJ13224 FLJ21408 FLJ30679 FLJ33534 FLJ36777 FLJ42351 FLNB FLOT2 FLVCR1 FLVCR1-DT FLYWCH1
FLYWCH2 FMC1 FMN2 FMNL2 FMO5 FMR1 FN1 FN3K FNBP1 FNBP1L FNBP4 FNDC3B FNDC4 FNIP1 FNIP2 FNTA FNTB FOS FOSB FOSL1 FOSL2 FOXA1 FOXA2 FOXA3 FOXJ3
FOXK2 FOXN2 FOXN4 FOXO1 FOXO3 FOXP1 FOXP4 FOXQ1 FOXRED1 FOXRED2 FPGS FPGT FPGT-TNNI3K FRA10AC1 FRAS1 FRAT1 FRAT2 FRG1 FRG1BP FRMD6-AS1 FRRS1 FRS2 FRS3 FSAF1 FSCN1
FSD1L FSIP1 FST FSTL4 FSTL5 FTCD FTCDNL1 FTH1 FTL FTSJ3 FTX FUBP1 FUBP3 FUCA2 FUS FUT5 FUT6 FXN FXR1 FXYD1 FXYD3 FYB2 FYRD1 FZD4 FZD5
G2E3 G3BP1 G3BP2 G6PC1 G6PC3 GAA GAB1 GABARAP GABARAPL2 GABBR2 GABPA GABPB1 GABPB1-IT1 GABRA1 GABRB3 GABRD GABRG2 GAD1 GADD45A GADD45B GADD45GIP1 GAK GAL3ST2 GALE GALK1
GALK2 GALM GALNS GALNT10 GALNT4 GALNT9 GALT GAMT GAN GANAB GANC GAPDH GAPVD1 GAR1 GAREM1 GARRE1 GARS1 GART GAS2 GAS5 GATA4 GATAD1 GATAD2B GATB GATC
GATD3 GBA2 GBE1 GBF1 GCA GCAT GCC1 GCC2 GCFC2 GCH1 GCHFR GCKR GCLC GCLM GCM2 GCN1 GCSH GDAP1 GDAP1L1 GDF15 GDF9 GDI2 GDPD1 GEMIN2 GEMIN5
GEMIN6 GEMIN7 GEMIN8 GEMIN8P4 GEN1 GET3 GET4 GFER GFI1B GFM1 GFM2 GFOD2 GFPT1 GFUS GGA1 GGA2 GGA3 GGACT GGCT GGCX GGH GGNBP2 GGPS1 GHDC GHITM
GHRL GHSR GID8 GIGYF2 GIN1 GINS1 GINS2 GINS3 GIPC2 GJA10 GJB1 GJD2 GJD3 GK GK5 GLB1 GLB1L GLCE GLDC GLG1 GLI4 GLMN GLO1 GLOD4 GLRA1
GLRA2 GLRA3 GLRX GLRX2 GLRX3 GLRX5 GLS GLT8D1 GLTPD2 GLUD1 GLUL GLYATL1 GLYR1 GM2A GMCL1 GMDS GMEB2 GMFB GMNN GMPPA GMPR2 GMPS GNA13 GNAI2 GNAI3
GNAO1 GNAO1-AS1 GNAQ GNB1 GNB1L GNB2 GNG3 GNG4 GNG5 GNL3 GNPAT GNPDA2 GNPNAT1 GNPTG GNS GOLGA1 GOLGA2 GOLGA4 GOLGA5 GOLGA7B GOLGA8B GOLIM4 GOLPH3 GOLT1A GOLT1B
GOPC GORAB GORASP2 GOSR1 GOSR2 GOT1 GOT2 GPALPP1 GPAT4 GPATCH11 GPATCH2 GPATCH3 GPATCH4 GPATCH8 GPBP1 GPBP1L1 GPC3 GPCPD1 GPER1 GPHA2 GPHN GPHRA GPHRB GPKOW GPN1
GPN2 GPN3 GPR107 GPR135 GPR158 GPR35 GPR39 GPR6 GPR78 GPRC5A GPRC5C GPRIN1 GPS2 GPT GPT2 GPX1 GPX3 GPX4 GRAMD1A GRB2 GRB7 GRHPR GRIA2 GRID1 GRIN1
GRIN2A GRIN3A GRIPAP1 GRK4 GRK5 GRK6 GRM1 GRM2 GRM4 GRM5 GRN GRPEL1 GRPEL2 GRSF1 GSAP GSDMD GSE1 GSK3A GSK3B GSPT1 GSR GSS GSTA4 GSTA7P GSTCD
GSTK1 GSTM3 GSTM4 GSTO1 GSTT1 GSTZ1 GSX1 GTF2A1 GTF2A2 GTF2B GTF2E1 GTF2E2 GTF2F2 GTF2H1 GTF2H2 GTF2H2B GTF2H2C GTF2H2C_2 GTF2H3 GTF2H5 GTF2I GTF2IRD2 GTF2IRD2B GTF3C1 GTF3C2
GTF3C3 GTF3C5 GTF3C6 GTPBP10 GTPBP2 GTPBP4 GTPBP8 GUCD1 GUCY1A2 GUF1 GUK1 GUSB GUSBP1 GUSBP15 GUSBP2 GUSBP3 GUSBP4 GXYLT1 GYG1 GYS1 H1-0 H1-10 H1-10-AS1 H1-2 H1-4
H2AC13 H2AC14 H2AC15 H2AC17 H2AC18 H2AC19 H2AC20 H2AC21 H2AC4 H2AC6 H2AC7 H2AC8 H2AX H2AZ1 H2AZ2 H2BC13 H2BC14 H2BC15 H2BC17 H2BC20P H2BC21 H2BC3 H2BC4 H2BC5 H2BC7
H2BC8 H3-3A H3-3B H3C10 H3C14 H3C15 H3C2 H3C3 H3C4 H3C6 H3P6 H4C11 H4C12 H4C14 H4C15 H4C16 H4C2 H4C3 H4C4 H4C5 H4C8 H6PD HAAO HACD2 HACE1
HACL1 HACL2 HADH HADHA HADHB HAGH HAL HAPSTR1 HARBI1 HARS1 HARS2 HAT1 HAUS2 HAUS4 HAUS6 HAUS7 HAUS8 HAX1 HBA2 HBP1 HBQ1 HBS1L HCFC1 HCFC1R1 HCG18
HCG25 HCN1 HCN2 HCN3 HCRT HDAC11 HDAC2 HDAC3 HDAC4 HDAC5 HDAC6 HDDC2 HDDC3 HDGF HDGFL2 HDHD2 HDHD3 HDLBP HEATR1 HEATR5A HEATR5B HEATR6 HEBP2 HECTD1 HECTD2
